dilated cardiomyopathy
Homo sapiens, Rat Genome Database disease ontology annotations

An intrinsic cardiomyopathy that is characterized by an an enlarged heart and damage to the myocardium causing the heart to pump blood inefficiently.

Identifier: DOID:12930
Synonyms: congestive cardiomyopathies; congestive cardiomyopathy; dilated cardiomyopathies; LEFT VENTRICULAR DILATATION
Parent terms: is a intrinsic cardiomyopathy; is a Cardiomegaly
Child terms with annotated genes: dilated cardiomyopathy 3C (1); catecholaminergic polymorphic ventricular tachycardia 1 (13); dilated cardiomyopathy 2H (1); dilated cardiomyopathy 1OO (1); dilated cardiomyopathy 2I (1); dilated cardiomyopathy 2J (1); dilated cardiomyopathy 2K (1); dilated cardiomyopathy 2L (1); autosomal recessive dilated cardiomyopathy 2M (1); dilated cardiomyopathy 2C (1); dilated cardiomyopathy 2D (1); dilated cardiomyopathy 2E (1); dilated cardiomyopathy 2F (1); dilated cardiomyopathy 2G (1); Carvajal syndrome (2); 3-methylglutaconic aciduria type 5 (1); hypertrophic cardiomyopathy 25 (3); dilated cardiomyopathy 1C (1); dilated cardiomyopathy 1CC (1); dilated cardiomyopathy 1A (30); dilated cardiomyopathy 1D (3); dilated cardiomyopathy 1V (1); dilated cardiomyopathy 1AA (1); dilated cardiomyopathy 1H (8); dilated cardiomyopathy 1G (2); dilated cardiomyopathy 1I (2); dilated cardiomyopathy 1NN (2); dilated cardiomyopathy 1E (1); dilated cardiomyopathy 1Z (1); dilated cardiomyopathy 1GG (1); dilated cardiomyopathy 1L (1); dilated cardiomyopathy 1JJ (1); dilated cardiomyopathy 1P (1); dilated cardiomyopathy 1J (1); dilated cardiomyopathy 2B (1); dilated cardiomyopathy 1B (14); dilated cardiomyopathy 1X (1); dilated cardiomyopathy 1KK (2); dilated cardiomyopathy 1W (1); dilated cardiomyopathy 1DD (1); dilated cardiomyopathy 1HH (1); dilated cardiomyopathy 1M (1); dilated cardiomyopathy 1II (1); dilated cardiomyopathy 1O (1); dilated cardiomyopathy 1T (1); dilated cardiomyopathy 1EE (1); dilated cardiomyopathy 1S (10); dilated cardiomyopathy 1U (2); dilated cardiomyopathy 1R (1); dilated cardiomyopathy 1Y (2); dilated cardiomyopathy 1BB (2); dilated cardiomyopathy 1FF (1); dilated cardiomyopathy 2A (1); dilated cardiomyopathy 3B (2); dilated cardiomyopathy-hypergonadotropic hypogonadism syndrome (1); Dilated Cardiomyopathy with Left Ventricular Noncompaction (33); LONG-OLSEN-DISTELMAIER SYNDROME (1); Cardiac conduction disease with or without cardiomyoopathy (3); dilated cardiomyopathy 2N (1); dilated cardiomyopathy 10Q (1)
Evidence codes: EXP inferred from experiment; IAGP association of genotype and phenotype; IDA direct assay; IEP expression pattern; IMP mutant phenotype; ISO sequence orthology; ISS sequence or structural similarity

Genes annotated directly (303):
- ABCC9: IAGP from ClinVar; IAGP from ClinVar PMID:17576681; IAGP from ClinVar PMID:24033266; 1 more | susceptibility, IAGP PMID:15034580
- ABRA: EXP from CTD PMID:16243910
- AC009264.1: IAGP from ClinVar PMID:24033266; IAGP from ClinVar PMID:28492532
- ACAD9: IAGP from ClinVar PMID:25741868
- ACTA1: IAGP from ClinVar PMID:25741868
- ACTC1: EXP from CTD; IAGP from ClinVar; IAGP from ClinVar PMID:10966831 | susceptibility, IAGP PMID:9563954
- ACTN2: IAGP from ClinVar PMID:14567970; IAGP from ClinVar PMID:20022194; IAGP from ClinVar PMID:25741868; 1 more
- ADRB1: EXP from CTD PMID:9554809; ISO PMID:18287209
- ADRB2: EXP from CTD PMID:11986409; ISO PMID:18287209
- ADSS1: IAGP from ClinVar PMID:25741868
- AGL: IAGP from ClinVar PMID:25741868
- AGT: treatment, ISO PMID:22120037
- AGTR1 (angiotensin II receptor type 1): ISO PMID:20886512 | treatment, ISO PMID:22120037
- AGTR2: IEP PMID:9815151; ISO PMID:22120037
- AKAP9: IAGP from ClinVar; IAGP from ClinVar PMID:23861362
- ALMS1: EXP from CTD PMID:22447358; IAGP from ClinVar PMID:25741868
- ALPK3: IAGP from ClinVar PMID:25741868
- ANK2: IAGP from ClinVar PMID:25741868
- ANKRD1: IAGP from ClinVar; IAGP from ClinVar PMID:16199547; IAGP from ClinVar PMID:17576681; 13 more
- APOE (apolipoprotein E): susceptibility, IAGP PMID:16714771
- ATM: EXP from CTD PMID:24358288
- AXIN2: EXP from CTD PMID:29394407; ISO PMID:33092439
- BAG3: IAGP from ClinVar; IAGP from ClinVar PMID:17576681; IAGP from ClinVar PMID:21353195; 4 more
- BAX (BCL2 associated X, apoptosis regulator): ISO PMID:26004897 | treatment, ISO PMID:23980359
- BCL2: ISO PMID:26004897
- BCL2L1 (BCL2 like 1): ISO PMID:26004897
- C10orf71: IAGP from ClinVar PMID:25741868; ISS from MouseDO
- CACNA1C-AS1: IAGP from ClinVar PMID:23677916
- CACNB2: IAGP from ClinVar PMID:25741868; IAGP from ClinVar PMID:28492532
- CACNB4 (calcium voltage-gated channel auxiliary subunit beta 4): susceptibility, IAGP PMID:29495422
- CACNG8 (calcium voltage-gated channel auxiliary subunit gamma 8): IEP PMID:26710323
- CALM1: IAGP from ClinVar PMID:25741868
- CAMK2D: IAGP from ClinVar PMID:25741868
- CAP2: IAGP from ClinVar; ISS from MouseDO
- CASP3: ISO PMID:26004897
- CASP8: ISO PMID:26004897
- CASP9: ISO PMID:26004897
- CASZ1: IAGP from ClinVar PMID:25741868
- CAT (catalase): IEP PMID:10652196
- CCDC110: IAGP from ClinVar PMID:28492532
- CD27 (CD27 molecule): EXP from CTD PMID:12031769
- CD36 (CD36 molecule (CD36 blood group)): EXP from CTD PMID:10981864
- CD40: IEP PMID:9495297
- CD70: EXP from CTD PMID:12031769
- CDH2: IAGP from ClinVar PMID:25741868
- CDK8: susceptibility, IAGP PMID:34815954
- CFAP97: IAGP from ClinVar PMID:28492532
- CHRM2: IAGP from ClinVar PMID:24033266; IAGP from ClinVar PMID:28492532
- COL16A1: IEP PMID:27936202
- COL1A2: IEP PMID:27936202
- COL21A1: IEP PMID:27936202
- COL23A1: IEP PMID:27936202
- COL3A1: IAGP from ClinVar PMID:22492385; IEP PMID:27936202
- COL4A5: IAGP from ClinVar PMID:17576681; IEP PMID:27936202
- COL8A1: IEP PMID:27936202
- COL9A1: IEP PMID:27936202
- COMT: IAGP from ClinVar PMID:28492532
- CREB1: ISO PMID:9616213
- CS: IDA PMID:10354207; IDA PMID:8252591
- CSF3: EXP from CTD PMID:17334414
- CSRNP1: EXP from CTD PMID:16243910
- CSRP3: IAGP from ClinVar; IAGP from ClinVar PMID:12507422; IAGP PMID:12507422; 2 more
- CTF1 (cardiotrophin 1): IAGP PMID:11058912; IAGP from ClinVar PMID:24033266; IAGP from ClinVar PMID:25741868; 2 more
- CTNNA3: IAGP from ClinVar; IAGP from ClinVar PMID:28492532
- CTNNB1: EXP from CTD PMID:29394407; ISO PMID:20376467
- CXCL1: ISO PMID:20868517
- CXCR3: ISO PMID:15322218
- CYP1A1: IEP PMID:26893848
- CYP2C19: IEP PMID:26893848
- DES: IAGP from ClinVar; IAGP from ClinVar PMID:10430757; IAGP from ClinVar PMID:15800015; 6 more
- DGKD: IAGP from ClinVar PMID:25741868
- DMD (dystrophin): EXP from CTD PMID:11496434; IAGP PMID:12359139; IAGP from ClinVar PMID:16770791; 8 more | severity, IEP PMID:20373002
- DNAAF3: IAGP from ClinVar PMID:24033266; IAGP from ClinVar PMID:25741868; IAGP from ClinVar PMID:28492532
- DNAAF3-AS1 (DNAAF3 antisense RNA 1): IAGP from ClinVar PMID:24033266
- DOLK: IAGP from ClinVar PMID:25741868
- DOT1L: IAGP from ClinVar PMID:37827158
- DSC2: IAGP from ClinVar PMID:16199547; IAGP from ClinVar PMID:24033266; IAGP from ClinVar PMID:25741868; 1 more
- DSG2: IAGP from ClinVar; IAGP PMID:18678517; IAGP from ClinVar PMID:25741868; 2 more
- DSG2-AS1: IAGP from ClinVar; IAGP from ClinVar PMID:25741868
- DSP: IAGP from ClinVar; IAGP from ClinVar PMID:10594734; IAGP from ClinVar PMID:11063735; 16 more
- DTNA (dystrobrevin alpha): IAGP from ClinVar PMID:24033266; IAGP from ClinVar PMID:25741868
- DYRK1A: severity, ISO PMID:27056896
- DYSF (dysferlin): IAGP from ClinVar PMID:11468312
- ECE1: IEP PMID:11145756
- EDN1: severity, IEP PMID:10026353
- EGFR: EXP from CTD PMID:18599591; ISO PMID:22646904
- EGLN1: ISO PMID:18096761
- ELAC2: IAGP from ClinVar PMID:25741868
- EMD (emerin): IAGP PMID:24997722; IAGP from ClinVar PMID:25741868
- ERBB2: IEP PMID:15685397; ISO PMID:12072561; ISS from MouseDO
- EYA4: IAGP from ClinVar; IAGP from ClinVar PMID:10769282; IAGP PMID:15735644
- FADS2: treatment, IEP PMID:24284026
- FAS: EXP from CTD PMID:17943461; ISO PMID:16761189
- FASLG: EXP from CTD PMID:17943461
- FASN: EXP from CTD PMID:26670611
- FBN1: IAGP from ClinVar PMID:16199547; IAGP from ClinVar PMID:22772377; IAGP from ClinVar PMID:25741868
- FHL2: IAGP from ClinVar PMID:24033266; IAGP from ClinVar PMID:25741868; IAGP from ClinVar PMID:28492532
- FHOD3: IAGP from ClinVar PMID:25741868
- FKRP: IAGP PMID:15833432; IAGP from ClinVar PMID:25741868
- FKTN: IAGP from ClinVar; IAGP from ClinVar PMID:25741868
- FLNC: IAGP from ClinVar; IAGP from ClinVar PMID:11977176; IAGP from ClinVar PMID:15929027; 15 more
- FLNC-AS1: IAGP from ClinVar PMID:25351925; IAGP from ClinVar PMID:25741868; IAGP from ClinVar PMID:26467025; 3 more
- GAA: IAGP from ClinVar PMID:11071489; IAGP from ClinVar PMID:25741868
- GATA4: IAGP from ClinVar PMID:25741868; IAGP from ClinVar PMID:28492532
- GATA5: IAGP PMID:25543888
- GATA6: IAGP from ClinVar PMID:25741868
- GCH1: IEP PMID:15698596
- GDF1: IEP PMID:24275554
- GJA1: IEP PMID:12619876; ISO PMID:26708424
- GJD2-DT: IAGP from ClinVar; IAGP from ClinVar PMID:10966831
- GNAQ (G protein subunit alpha q): ISO PMID:9811897; ISS from MouseDO
- GNB1L: IAGP from ClinVar PMID:28492532
- GPD1L: IAGP from ClinVar PMID:28492532
- GPX1: EXP from CTD PMID:18940188 | susceptibility, IAGP PMID:18940188
- GSK3A: IAGP from ClinVar PMID:28701297
- GSK3B: IAGP from ClinVar PMID:25741868
- H19: ameliorates, ISO PMID:28430627
- HCN4: IAGP from ClinVar PMID:25741868
- HDAC6: EXP from CTD PMID:35764897
- HFE: susceptibility, IAGP PMID:11040018
- HLA-DQB1 (major histocompatibility complex, class II, DQ beta 1): IAGP PMID:9220309
- HOPX: IEP PMID:12920479
- HP: IEP PMID:16360363
- IGF1: IDA PMID:11934830
- IL10: ISO PMID:19242323
- IL13RA2: IEP PMID:18362439
- ILK (integrin linked kinase): IAGP from ClinVar; IAGP from ClinVar PMID:28492532; ISS from MouseDO
- IRF4: IEP PMID:23589561
- IRX5: IEP PMID:16753336
- ISL1: IAGP PMID:30536204
- ITGB1: EXP from CTD PMID:11884376
- ITGB1BP2: ISO PMID:12496958
- JPH2: IAGP from ClinVar PMID:25741868; ISO PMID:15541368
- JUP: IAGP from ClinVar PMID:20031617; IAGP from ClinVar PMID:21859740; IAGP from ClinVar PMID:25741868; 1 more
- KRAS: ISO PMID:15864294
- LAMA2 (laminin subunit alpha 2): IAGP from ClinVar PMID:25741868
- LAMA4: IAGP from ClinVar PMID:23861362; IAGP from ClinVar PMID:25741868; IAGP from ClinVar PMID:28492532
- LAMP2: IAGP from ClinVar PMID:17576681; IAGP from ClinVar PMID:21415759; IAGP from ClinVar PMID:24033266; 1 more
- LCK (LCK proto-oncogene, Src family tyrosine kinase): ISO PMID:17711737
- LDB3: IAGP from ClinVar; IAGP PMID:14660611; IAGP from ClinVar PMID:15668942; 5 more
- LEF1: ISO PMID:16738313
- LEPR: susceptibility, IAGP PMID:19337797
- LMNA: EXP from CTD PMID:10580070; IAGP from ClinVar; IAGP from ClinVar PMID:10080180; 64 more | severity, IAGP PMID:12628721
- LOC110121269: IAGP from ClinVar PMID:16453024
- LOC110121486: IAGP from ClinVar PMID:24033266
- LOC126805877: IAGP from ClinVar PMID:18414213; IAGP from ClinVar PMID:24033266; IAGP from ClinVar PMID:25741868
- LOC126806422: IAGP from ClinVar PMID:23861362; IAGP from ClinVar PMID:25589632
- LOC126806425: IAGP from ClinVar PMID:25741868
- LOC126807246: IAGP from ClinVar PMID:28492532
- LOC126860875: IAGP from ClinVar PMID:25741868; IAGP from ClinVar PMID:28492532
- LOC126861356: IAGP from ClinVar PMID:25741868
- LOC126861897: IAGP from ClinVar PMID:18414213; IAGP from ClinVar PMID:24033266
- LOC126861898: IAGP from ClinVar PMID:18258667; IAGP from ClinVar PMID:25741868
- LOC129931597: IAGP from ClinVar PMID:12920062; IAGP from ClinVar PMID:18035086; IAGP from ClinVar PMID:23349452; 1 more
- LOC129999273: IAGP from ClinVar PMID:25741868; IAGP from ClinVar PMID:28492532
- LOC130058878: IAGP from ClinVar PMID:24033266; IAGP from ClinVar PMID:25741868; IAGP from ClinVar PMID:28492532
- LOC130066959: IAGP from ClinVar PMID:28492532
- LOC130066960: IAGP from ClinVar PMID:25741868; IAGP from ClinVar PMID:28492532
- LONP1: IAGP from ClinVar PMID:25741868
- LPL: IAGP from ClinVar PMID:28492532
- LRRC10: IAGP from ClinVar PMID:25741868; IAGP from ClinVar PMID:28492532; ISS from MouseDO
- LTBP2: treatment, ISO PMID:31512380
- LZTR1: IAGP from ClinVar PMID:17576681; IAGP from ClinVar PMID:25741868
- MAP2K5: ISO PMID:11387209
- MAP3K7 (mitogen-activated protein kinase kinase kinase 7): IEP PMID:27249171
- MAS1: treatment, ISO PMID:22120037
- MED1: ISO PMID:27548259; ISS from MouseDO
- MEF2A: IMP PMID:16469744
- MEF2C: ISO PMID:16469744
- MFN1: ISO PMID:22052916
- MFN2: ISO PMID:22052916
- MHRT (myosin heavy chain associated RNA transcript): IAGP from ClinVar PMID:18414213; IAGP from ClinVar PMID:21750094; IAGP from ClinVar PMID:22464770; 2 more
- MIB1 (MIB E3 ubiquitin protein ligase 1): IAGP from ClinVar PMID:25741868
- MIPEP: IAGP from ClinVar PMID:25741868
- MIR675: ameliorates, ISO PMID:28430627
- MMP1: IDA PMID:12167381 | severity, IEP PMID:17178334
- MMP13: ISO PMID:16037568
- MMP14: IEP PMID:11034943; ISO PMID:16037568
- MMP2 (matrix metallopeptidase 2): IEP PMID:11034943; ISO PMID:16037568
- MRAS: IAGP from ClinVar PMID:25741868
- MSH2: IAGP from ClinVar PMID:25186627
- MT-TI: IAGP from ClinVar; IAGP from ClinVar PMID:12621050; IAGP from ClinVar PMID:31965079
- MT-TS2: IAGP from ClinVar PMID:24088041
- MTPN: IEP PMID:8508536
- MUTYH: IAGP from ClinVar PMID:15236166
- MYBPC3: IAGP from ClinVar; IAGP from ClinVar PMID:11499718; IAGP from ClinVar PMID:12788380; 15 more
- MYH6: EXP from CTD PMID:15998695; IAGP from ClinVar; IAGP from ClinVar PMID:15998695; 5 more
- MYH7 (myosin heavy chain 7): EXP from CTD PMID:11986409; IAGP from ClinVar; IAGP from ClinVar PMID:12974739; 21 more | onset, IAGP PMID:11106718
- MYL2: IAGP from ClinVar PMID:24033266
- MYLK3: IAGP from ClinVar PMID:25741868
- MYOCD: IEP PMID:12920479; ISO PMID:12920479; ISS from MouseDO
- MYPN: IAGP from ClinVar PMID:22286171; IAGP from ClinVar PMID:23861362; IAGP from ClinVar PMID:24033266; 1 more
- NCAPH2: IAGP from ClinVar PMID:10545952
- NEBL: IAGP from ClinVar; IAGP from ClinVar PMID:16199547; IAGP from ClinVar PMID:17576681; 5 more | susceptibility, IAGP PMID:11140941
- NEDD4L: IAGP from ClinVar PMID:28701297
- NEXN: IAGP from ClinVar PMID:19881492; IAGP from ClinVar PMID:24033266; IAGP from ClinVar PMID:25741868
- NF1: IAGP from ClinVar PMID:10712197
- NFATC4: IAGP PMID:12939651
- NKX2-5 (NK2 homeobox 5): EXP from CTD PMID:28973413; IAGP from ClinVar PMID:25741868
- NOS2: IEP PMID:15698596 | severity, IEP PMID:12123766
- NPPA: EXP from CTD PMID:11986409; IEP PMID:24275554
- NPPB (natriuretic peptide B): EXP from CTD PMID:16762803; IEP PMID:18068619 | ameliorates, IEP PMID:24275554
- NR3C2: EXP from CTD PMID:21321305
- NRAP: IAGP from ClinVar PMID:25741868
- OBSCN: IEP PMID:15345656
- PAGR1: IAGP from ClinVar PMID:28492532
- PDCD1: ISO PMID:14595408; ISS from MouseDO
- PDE9A (phosphodiesterase 9A): IEP PMID:25799991
- PDLIM3: IAGP from ClinVar; IAGP from ClinVar PMID:24033266; IAGP from ClinVar PMID:25741868; 1 more
- PGF: ISO PMID:21900081
- PKP2: IAGP from ClinVar PMID:23396983; IAGP from ClinVar PMID:25741868
- PLEKHM2: IAGP from ClinVar PMID:17576681; IAGP from ClinVar PMID:25741868; IAGP from ClinVar PMID:28492532
- PLN: IAGP from ClinVar; IAGP from ClinVar PMID:12639993
- POLE (DNA polymerase epsilon, catalytic subunit): IAGP from ClinVar PMID:26467025
- PPARGC1A: treatment, ISO PMID:19242323
- PPP1CA: ISO PMID:12024026
- PPP1R13L: IAGP from ClinVar PMID:25741868
- PPP3R1: IDA PMID:15012912; ISS from MouseDO
- PRDM16: IAGP from ClinVar; IAGP from ClinVar PMID:25741868; IAGP from ClinVar PMID:28492532
- PRKAG2: IAGP from ClinVar PMID:25741868
- PRKCA: IAGP PMID:9918525
- PRKCB (protein kinase C beta): IAGP PMID:9918525
- PSEN1: EXP from CTD PMID:17186461
- PSEN2: EXP from CTD PMID:17186461; IAGP from ClinVar; IAGP from ClinVar PMID:20458010
- PTPN11: IAGP from ClinVar PMID:18759865; ISO PMID:18316486; ISS from MouseDO
- PTPN14: IAGP from ClinVar PMID:32641753
- RAC1: EXP from CTD PMID:16155095
- RAF1 (Raf-1 proto-oncogene, serine/threonine kinase): EXP from CTD PMID:24777450; IAGP from ClinVar; IAGP from ClinVar PMID:24777450
- RANBP1: IEP PMID:25341891
- RBFOX1: IEP PMID:28949795
- RBFOX2: ISO PMID:25753418
- RBM20: IAGP from ClinVar PMID:19712804; IAGP from ClinVar PMID:20590677; IAGP from ClinVar PMID:22004663; 5 more | severity, IAGP PMID:19712804
- RBP4: onset, IEP PMID:19926600
- RBPJ: IAGP PMID:10600520
- RENBP: EXP from CTD PMID:12612874
- RPL36A-HNRNPH2: IAGP from ClinVar PMID:25741868
- RPL3L: IAGP from ClinVar PMID:25741868
- RPS6KB1: ISO PMID:16043946
- RYR2: IAGP from ClinVar PMID:23861362; IAGP from ClinVar PMID:25741868
- S100B: IEP PMID:18068619
- SBDS (SBDS ribosome maturation factor): IAGP from ClinVar PMID:12496757
- SCN4B: IAGP from ClinVar PMID:25741868
- SCN5A: IAGP from ClinVar; IAGP from ClinVar PMID:11804990; IAGP from ClinVar PMID:12193783; 10 more
- SDHA: EXP from CTD; IAGP from ClinVar PMID:10976639
- SGCB: IAGP from ClinVar PMID:12566530; IAGP from ClinVar PMID:25741868
- SGCD: IAGP from ClinVar; IAGP from ClinVar PMID:25741868
- SHBG: EXP from CTD PMID:25996886
- SIK1: EXP from CTD PMID:16243910
- SIN3A: IAGP from ClinVar PMID:25741868
- SLC22A5: EXP from CTD PMID:21641380; IAGP from ClinVar PMID:20074989
- SLC25A4: IAGP from ClinVar PMID:28492532
- SLC5A6 (solute carrier family 5 member 6): IAGP from ClinVar PMID:25741868
- SLC8A1: ISO PMID:23436819
- SNTA1: IAGP from ClinVar PMID:23861362
- SOD2: EXP from CTD PMID:16155095; IAGP PMID:10425186; ISO PMID:11677043; 1 more
- SOS1: IAGP from ClinVar PMID:25741868; IAGP from ClinVar PMID:28492532
- SP4: IDA PMID:15972724
- SRF (serum response factor): ISO PMID:16260633; ISS from MouseDO
- TAB2 (TGF-beta activated kinase 1 (MAP3K7) binding protein 2): IAGP from ClinVar PMID:25741868; ISO PMID:34990405
- TAF10: IAGP from ClinVar; IAGP from ClinVar PMID:28492532
- TAF1A: IAGP from ClinVar PMID:25741868
- TAFAZZIN: IAGP from ClinVar; IAGP from ClinVar PMID:11896212; IAGP PMID:11896212; 4 more
- TBC1D10B: IAGP from ClinVar PMID:28492532
- TBX19: IAGP from ClinVar PMID:25741868
- TBX20: IAGP from ClinVar PMID:17576681; IAGP from ClinVar PMID:19762328; IAGP from ClinVar PMID:25741868; 1 more
- TBX21: IEP PMID:29564567
- TBX5: IAGP from ClinVar PMID:16183809
- TCAP: IAGP from ClinVar PMID:10655062; IAGP from ClinVar PMID:23861362; IAGP from ClinVar PMID:24037902
- TCF7L2: EXP from CTD PMID:29394407
- TFAP2A: IEP PMID:14752511
- TGFB3: IAGP from ClinVar PMID:25741868
- TKFC: IAGP from ClinVar PMID:25741868
- TMEM43 (transmembrane protein 43): IAGP from ClinVar PMID:25741868
- TMPO: EXP from CTD PMID:16247757; IAGP from ClinVar PMID:23861362; IAGP from ClinVar PMID:24033266; 2 more
- TNF: IEP PMID:14984724; ISS from MouseDO
- TNFRSF4: EXP from CTD PMID:12031769
- TNFRSF8: EXP from CTD PMID:12031769
- TNFRSF9: EXP from CTD PMID:12031769
- TNFSF4: EXP from CTD PMID:12031769
- TNFSF8: EXP from CTD PMID:12031769
- TNFSF9: EXP from CTD PMID:12031769
- TNNC1: IAGP from ClinVar PMID:25741868
- TNNI3: EXP from CTD PMID:15070570; IAGP from ClinVar; IAGP from ClinVar PMID:10098965; 16 more
- TNNT1: IAGP from ClinVar PMID:24033266
- TNNT2: EXP from CTD PMID:17556660; IAGP from ClinVar; IAGP from ClinVar PMID:10085122; 13 more
- TP53: ISO PMID:26004897
- TPM1: IAGP from ClinVar; IAGP from ClinVar PMID:10400910; IAGP from ClinVar PMID:11106625; 4 more
- TRDN: IAGP from ClinVar PMID:10497235; IAGP from ClinVar PMID:25741868; IEP PMID:17400717
- TRPA1: severity, ISO PMID:37219522
- TRPM4: IAGP from ClinVar PMID:25741868
- TTN: EXP from CTD PMID:11846417; IAGP from ClinVar; IAGP from ClinVar PMID:12145747; 15 more
- TTN-AS1: IAGP from ClinVar; IAGP from ClinVar PMID:17576681; IAGP from ClinVar PMID:18414213; 8 more
- TUBB: ISO from CTD PMID:16155095
- TXN: IEP PMID:12870673
- TXNRD2: IAGP from ClinVar PMID:16199547; IAGP from ClinVar PMID:17576681; IAGP from ClinVar PMID:21247928; 3 more
- UBE2I: IEP PMID:23360823
- UCN: IEP PMID:11087261; IEP PMID:14577573
- UCP1: EXP from CTD PMID:26670611
- VCL: IAGP from ClinVar; IAGP PMID:16236538; IAGP from ClinVar PMID:16949038; 5 more
- WDR12: EXP from CTD PMID:25915632
- ZBTB17: IAGP from ClinVar PMID:25741868
- ZFPM2: ISO PMID:18658259; ISO PMID:25196150
- ZNF764: IAGP from ClinVar PMID:28492532

Genes annotated directly: IAGP from ClinVar (16):
KCNE2 CACNA1C TARID LOC105372791 SEMA3E TCF12 LOC130068869 INTS1 CTCF KLF5 KCNJ8-AS1 KMT2A COG4 STK38 LOC130062340 SCN2B

Genes annotated directly: ISS from MouseDO (27):
MDM4, NR2F2, CTSL, PDLIM5, ESRRB, PTGER4, CENPF, MRGPRD, SDHAF4, RTF1, MTIF3, RXRA, TMOD1, RBM24, RAB1A, PROX1, TIMP3, DAG1, SNAI1, DNM1L, PPP3CA, COX7A1, LMOD2, YME1L1, DICER1,
PHC1, NCOA6

Shown not to apply (4):
- AGT : no association, IAGP PMID:9270088
- LDB3 : no association, IAGP PMID:26419279
- ITPR1 (inositol 1,4,5-trisphosphate receptor type 1): no association, IDA PMID:8567977
- ACE (angiotensin I converting enzyme): no association, IAGP PMID:9270088

Further genes annotated to more specific terms (37):
TRDN-AS1, SYNE1, MYLK2, MYH7B, HLA-DQA1, MYZAP, CYP11B2, ADRB3, GATAD1, DNAJC19, MYL3, CASQ2, ASIC2, RRAGC, MED12, GET3, CRYAB, TRPC5, POPDC2, STAT3, TNNI3K, BAG5, FPGT-TNNI3K, DSP-AS1, LOC126806067,
RAPGEF5, COLGALT1, UNC45B, NFATC2, CBL, LOC126806068, VEZF1, GJB3, AIFM1, TSC2, FLII, PPCS
